Organism: Drosophila melanogaster
Source: Gene Ontology annotations
Aspect: molecular function
Evidence codes: IBA biological aspect of ancestor; IEA electronic annotation

Genes annotated directly (3):
- Coq6 (Coenzyme Q6): enables, IEA
- Cyp18a1 (Cytochrome P450 18a1): enables, IBA
- phtm (phantom): enables, IBA

Further genes annotated to more specific terms (3):
Ho, Cyp6a8, Cyp6g2

GO term: oxidoreductase activity, acting on paired donors, with incorporation or reduction of molecular oxygen, reduced flavin or flavoprotein as one donor, and incorporation of one atom of oxygen
Catalysis of an oxidation-reduction (redox) reaction in which hydrogen or electrons are transferred from reduced flavin or flavoprotein and one other donor, and one atom of oxygen is incorporated into one donor.
Identifier: GO:0016712
Parent terms: is a monooxygenase activity; is a oxidoreductase activity, acting on paired donors, with incorporation or reduction of molecular oxygen
Child terms with annotated genes: heme oxygenase (decyclizing) activity (1); ecdysteroid 25-hydroxylase activity (1); fatty acid omega-1 hydroxylase activity (1); methyl farnesoate epoxidase activity (1); farnesoate epoxidase activity (1)
